Organism: Mus musculus
Source: Enrichr library ChEA 2022
Set type: target genes near binding peaks of a transcription factor in ChIP experiments
Resource: https://maayanlab.cloud/chea3/

Genes (1434):
A1cf, A4galt, Aaas, Aars2, Aarsd1, Aatf, Abat, Abca5, Abca9, Abhd10, Abhd4, Ablim3, Abt1, Acaa2, Acap1, Acap2, Ccr10, Acly, Acot1, Acot2, Acsbg2, Acsm3, Acta2, Actn2, Acy3,
Adad2, Adam7, Adamts14, Adamts2, Adamts1, Adamts5, Adat2, Adcy10, Adipoq, Adprh, Adprhl1, Aebp1, Agbl3, Agbl5, Ager, Agpat1, Agpat4, Agrn, Agxt2, Ahi1, Ahsg, Ak1, Ak5, Akap1, Akap12, Aldoc,
Alg3, Alkbh5, Aloxe3, Amdhd2, Amh, Ammecr1l, Amn1, Angptl4, Ankdd1b, Ankfy1, Ankrd16, Ankrd24, Ankrd34a, Ankrd39, Ankrd40, Ankrd44, Ankrd48, Ankrd52, Ankrd9, Ap1g2, Ap2m1, Ap3b1, Apc2, Apod, Apoh,
Arf3, Arhgap12, Arhgap18, Arhgap23, Arhgap40, Arhgdia, Arhgef11, Arhgef18, Arhgef2, Arhgef7, Arid5b, Arl2, Arl3, Arl4d, Arl8a, Arl9, Armc9, Arpp19, Arrdc3, Art4, As3mt, Asap3, Asb1, Asb10, Asb13,
Asb16, Asb6, Aspa, Atf4, Atg16l1, Atg2a, Atg3, Atp6v0a1, Atp6v1a, Atp6v1b2, Atp6v1c1, Atp7b, Atp8a2, Atpaf2, Atxn7l2, Aurkb, Axin1, B3galnt1, B4galnt2, B4galnt3, B4galt5, Baat, Bag2, Bahd1, Bambi,
Bccip, Bcl7b, Bcl9l, Bdh1, Becn1, Bfar, Bicd1, Bin3, Birc3, Blvra, Bmp3, Bop1, Bpnt1, Bptf, Brd3, Brms1, Bst1, Btg1, Btn2a2, C1ql4, C1qtnf3, C2, C4b, C5ar1, C6,
Cabp2, Cadm4, Calml4, Camk1d, Cand1, Capn1, Capn2, Capns2, Caps2, Capza2, Carhsp1, Casc3, Casp14, Cblb, Cbx5, Ccdc121, Ccdc127, Ccdc134, Ccdc152, Ccdc3, Ccdc42, Ccdc43, Ccdc50, Ccdc57, Ccdc77,
Ccdc78, Ccdc85b, Ccdc85c, Ccdc88b, Ccdc92, Ccl3, Ccl4, Ccm2, Ccna2, Ccnb2, Ccne2, Ccnl2, Ccnyl1, Ccs, Cct5, Cd300c, Cd300ld, Cd52, Cd5l, Cd63, Cd7, Cd79a, Cdc25b, Cdc37l1, Cdc45,
Cdca7, Cdca7l, Cdh16, Cdhr4, Cdk19, Cdk5r2, Cdk5rap3, Cdkal1, Cdr2l, Cebpd, Cecr2, Cenpf, Cenpv, Cep170, Cep55, Cep97, Cfb, Chad, Chaf1b, Chchd1, Chchd10, Chd2, Chd4, Chi3l1, Chit1,
Chka, Chmp2b, Chrm4, Chrm5, Chrna1, Chrna7, Chrne, Chrng, Chtf18, Ciao1, Cimap1b, Clcn2, Cldn1, Cldn14, Cldn3, Clec7a, Clip2, Cln8, Clps, Clstn3, Cltc, Cmtm5, Cmtm7, Cndp2, Cnnm4,
Cnpy1, Cnpy2, Cnpy3, Cnrip1, Cog3, Cog8, Col14a1, Col18a1, Col5a1, Commd1, Commd6, Commd8, Cops7a, Coq10a, Coq6, Coro1b, Cox10, Cox7c, Cpeb4, Cpm, Cpn2, Cpped1, Crat, Crb3, Creb3l3,
Creg2, Crk, Crkl, Crot, Cryab, Crygc, Crygd, Crygs, Crym, Cryzl1, Csad, Csf3, Csnk1d, Csnk1g2, Cthrc1, Ctnna3, Cul3, Cul9, Cwc15, Cwc25, Cwf19l2, Cxcl10, Cxcl2, Cxcr6, Cyb5d2,
Cpn1, Cyp11b1, Cyp27a1, Cyth4, Cyyr1, Daglb, Dapk3, Dcakd, Dcp2, Dctn1, Ddi2, Ddit4, Ddo, Ddr1, Ddx4, Ddx41, Ddx46, Ddx56, Def6, Dek, Dennd1a, Depdc7, Dera, Dexi, Dgcr2, Dgcr6,
Dhdds, Dhrs2, Dhx57, Dio1, Dio3, Dleu7, Dlg1, Dlgap5, Dlx1, Crp, Dmc1, Dmxl1, Dnaja3, Dnajb2, Dnajc21, Dnajc22, Dnajc28, Dnajc4, Dnajc5g, Dnase1, Dnmbp, Dnmt3l, Dnpep, Dntt, Doc2b,
Dohh, Dpy30, Dqx1, Dscc1, Dsg3, Dtl, Dtnb, Dtx2, Dtx3l, Dus1l, Dusp10, Dusp14, Dusp15, Dusp22, Dusp7, Dvl3, Dync2li1, Dyrk3, Eaf2, Edem3, Efhc1, Efhd2, Efr3b, Egfl7, Egln3,
Egr2, Eif2b3, Eif2b5, Eif2d, Eif2s1, Eif3c, Eif3k, Eif4a2, Eif4b, Eif4e2, Eif4enif1, Eif4g1, Eif4h, Eif5a2, Elac2, Elane, Elfn2, Ell2, Enam, Eno2, Entpd7, Ep300, Hlf, Epb41l2, Epha2,
Epx, Eral1, Errfi1, Espl1, Etf1, Etnk1, Etnk2, Etv5, Evpl, Ewsr1, Exoc1, Exoc7, Extl2, F12, Fads1, Fam117a, Fam120b, Fam135a, Fam13c, Fam161a, Fam162a, Fam171a2, Fam174b, Fam180a, Fam184b,
Fam193a, Fam20a, Fam43a, Fam53b, Fam53c, Fam72a, Fance, Farp1, Farsb, Fasn, Fau, Fbf1, Fbln2, Fbxl18, Fbxo21, Fbxo32, Fbxo41, Fbxo45, Fbxo48, Fbxw5, Fcgr2b, Fetub, Fgf20, Fgfr4, Fkbp15,
Fkbp2, Flii, Flywch2, Fnip2, Fnta, Fosl2, Foxc1, Foxd1, Foxj1, Foxl1, Foxn1, Foxp1, Fpgs, Frem2, Frmd6, Frmd8, Fscn2, Fsd1, Fyttd1, G0s2, G2e3, G6pc3, Gaa, Galr2, Galr3,
Gar1, Gbp6, Gdi2, Gemin5, Gfod1, Ggnbp2, Ggt5, Galt, Gldc, Gle1, Glipr1l2, Glp1r, Gls2, Gltpd2, Gna15, Gnat2, Gng7, Gnl2, Gnl3, Gnmt, Golga1, Golga5, Gp1ba, Gp5, Gpatch8,
Gpbp1, Gpc6, Gpihbp1, Gpr151, Gpr162, Gpr87, Gpx6, Gramd1c, Grb10, Grem1, Grhl2, Grik4, Grtp1, Gsg1, Gsk3a, Gsta3, Gstm2, Gstm5, Gtf2h4, Gtf2h5, Gtf3c3, Gtpbp4, Ngb, Gtpbp8, Gtsf1, Guca1a,
Hadhb, Hand1, Havcr1, Hbegf, Hbp1, Hcn3, Hcrt, Heca, Hecw1, Hecw2, Heg1, Hells, Hes1, Hesx1, Hexim1, Hexim2, Hfe, Hhatl, Higd1b, Higd2a, Hint1, Hip1r, Hlcs, Hmgcs2, Hnf4g,
Hnrnpa0, Hnrnph1, Hnrnpu, Homez, Hormad2, Hoxc13, Hp1bp3, Hpcal1, Hsd11b1, Hsd17b1, Hsd17b13, Hsdl1, Hsp90aa1, Hspb9, Hspbap1, Htr2b, Htra4, Hunk, Hyal2, Hyi, Iah1, Ica1l, Iffo1, Iffo2, Ifit1,
Ifngr2, Ift140, Igf2bp1, Igf2r, Igfals, Igfbp2, Igfbp6, Ighmbp2, Igsf10, Ikbke, Ikzf4, Il13, Il19, Il1b, Il22ra1, Il31, Il4, Il7, Impa2, Ina, Inpp5d, Insr, Ints10, Ints5, Ints8,
Iqgap2, Irf6, Irs1, Itga7, Itgb5, Itm2c, Itpka, Itpr1, Jagn1, Jakmip2, Jmy, Jsrp1, Kcnc2, Kcng3, Kcnj12, Kcnj4, Kcnk16, Kcnv2, Kctd11, Kctd3, Kdelr3, Kdg4, Kdm1a, Kdm5b, Kdm6b,
Klc1, Klf16, Klf6, Klhdc7b, Klhl22, Klhl24, Kncn, Kng1, Kpna1, Kpna3, Krt222, Krt27, Krtap1-5, Krtap4-1, L1td1, Lamc2, Layn, Lcn6, Lect2, Lemd3, Lgi1, Lgmn, Lhfpl2, Lhx2, Lifr,
Lin28b, Lipg, Lmbrd2, Lmo2, Lonp1, Lpar3, Lpcat1, Lrch3, Lrig1, Lrp10, Lrp5, Lrrc14, Lrrc14b, Lrrc24, Lrrc39, Lrrc4, Lrrc43, Lrrc45, Lrrc55, Lrrc58, Lrrc9, Lsg1, Lst1, Ltb, Ltf,
Luc7l3, Ly6e, Ly6h, Lypd1, Lypd2, Lypd3, Lztr1, M6pr, Mad1l1, Magea1, Mamdc4, Maml1, Map2k2, Map3k9, Map4k2, Mapda, Mapk15, Mapk9, Matn2, Mbip, Mc5r, Mccc2, Mcm4, Mcm9, Mdc1,
Mdp1, Mea1, Med19, Med23, Mei1, Meis2, Mex3a, Mfap4, Mgat4b, Mgll, Mgrn1, Mib1, Mif4gd, Mip, Mis12, Mlf2, Mgat1, Mon2, Morc3, Morn3, Mpo, Mrgprx1, Mrpl20, Mrpl22, Mrpl40,
Mrps10, Mrps17, Mrps21, Mrps28, Mms19, Msi1, Msmb, Msto1, Mtap, Mtmr12, Mtmr4, Mtss1, Mus81, Mx2, Mxd3, Mxd4, Mybbp1a, Mybpc3, Myh13, Myh4, Myh6, Myl2, Myl6b, Myo1a, Myo1c,
Myo1g, Myoz3, Mypop, Myt1l, Mzf1, Naa25, Naa50, Naaa, Nab2, Nae1, Nagk, Naglu, Nap1l1, Nat8l, Nckap1l, Ncln, Ndfip1, Ndufa6, Ndufb4, Ndufv3, Nek2, Nek5, Nek8, Neurod2, Neurog1,
Nfasc, Nfe2l3, Nfic, Nfkbie, Nfkbiz, Nfxl1, Ngdn, Ngef, Ngfr, Nhej1, Nif3l1, Nkx2-2, Nlgn2, Nlk, Nlrx1, Nmd3, Nog, Nol10, Nolc1, Nop2, Notch2, Noto, Npas4, Npb, Npepps,
Npffr1, Nppc, Nr1d1, Nr1i2, Nr2f6, Nrbp2, Hrg, Nrg4, Nrm, Nrp2, Nt5c, Nt5dc1, Nt5m, Ntn4, Nubp1, Nudt13, Nudt6, Nufip2, Nup133, Nup188, Nup85, Nvl, Nxt1, Odc1, Olig1,
Onecut2, Onecut3, Ooep, Opn3, Oprm1, Ormdl3, Osm, Otop2, Otp, Pa2g4, Pacrg, Pacsin1, Pacsin2, Pak6, Pank2, Panx2, Papln, Paqr6, Parl, Parp1, Parvg, Pasd1, Pate4, Pax7, Pax8,
Pbx4, Pbxip1, Pcdh1, Pcdhga8, Pcolce2, Pcsk1, Pcyox1, Pcyt1a, Pcyt2, Pdc, Pde10a, Pde6c, Pde6g, Pde9a, Pdf, Pdia4, Pdia5, Pdlim1, Pdlim2, Pdlim4, Pdp2, Pef1, Peli1, Pelo, Pgam2,
Pgap1, Pgbd1, Pgs1, Phf2, Phf3, Phip, Phospho1, Phyhd1, Pi16, Pid1, Pign, Pigo, Pik3cd, Pip5k1c, Pipox, Pitpna, Pitrm1, Pkdrej, Pkig, Pkn3, Pknox1, Pkp2, Pla1a, Pla2g2e, Pla2g3,
Pla2g4d, Plagl1, Plcb2, Plcd1, Pld1, Pld5, Plekhh1, Plekhj1, Plekhm3, Plekhn1, Plin4, Plin5, Plk3, Plrg1, Plscr3, Plxdc1, Pm20d1, Pnkd, Pnpla6, Pola2, Poldip2, Polg2, Polm, Polr1c, Polr2g,
Polr3a, Polr3c, Polr3k, Pou4f3, Pou5f2, Ppcdc, Ppdpf, Ppef2, Ppfia4, Ppia, Ppif, Ppil1, Ppil2, Ppl, Ppm1a, Ppp1ca, Ppp1r12c, Ppp1r2, Ppp1r3c, Ppp2r1b, Prdm14, Prdm9, Prelp, Prf1, Prkag1,
Prkcd, Prlhr, Prom2, Prop1, Pros1, Prox1, Prpf38b, Prpf4b, Prpf8, Prps1l1, Prr11, Prr3, Prrg4, Prrx2, Prss41, Psen1, Psmb4, Psmd12, Psmd2, Psmg4, Psors1c2, Pspc1, Ptgdr, Ptger4, Ptges2,
Ptgs1, Ptma, Ptpn20, Ptpn3, Ptprn2, Ptx4, Puf60, Pycr1, Pygl, Qrfp, Qser1, Qsox2, R3hcc1, Rab10, Rab26, Rab33b, Rab3d, Rab43, Rab44, Rabep1, Rabgap1l, Rad9b, Ralgps1, Ramp2, Rangap1,
Rapgef2, Rapgefl1, Raph1, Rarg, Rasgef1c, Rasgrp1, Rassf3, Rassf8, Rbbp4, Rbm11, Rbm17, Rbm19, Rbm22, Rbm25, Rbm47, Rbms2, Rbp3, Rcan1, Rce1, Rcor2, Rcsd1, Rd3, Pan2, Reg4, Rela,
Rem2, Rep15, Repin1, Rev3l, Rfx5, Rfx8, Rgl3, Rgr, Rhbdf2, Rhbdl3, Rhob, Ric8b, Rimbp3, Rims4, Rnasek, Rnf130, Zfp36, Rnf144b, Rnf215, Rnf24, Rnf41, Rnps1, Rock1, Rpl27, Rpl31,
Rpl36al, Rpl37a, Rpp25, Rprml, Rps24, Rps26, Rps4l, Rps6kb1, Rpusd1, Rpusd2, Rreb1, Rrh, Rtn2, Rtn3, Rtn4rl2, Rtp3, Rufy1, Rufy4, Rusc2, Rxfp1, Ryk, S100a8, S1pr4, Sack1h, Scmh1,
Scpppq1, Scube3, Sdc1, Sdf2, Sdf2l1, Sdhaf1, Sec14l4, Sec22a, Seh1l, Sema3f, Senp7, Spic, Serpind1, Serping1, Sesn1, Set, Sfmbt1, Sfta2, Sgpp1, Sgsh, Sh2b3, Sh3bp4, Sh3glb2, Sh3pxd2a, Shd,
Shpk, Shprh, SI, Siglec1, Siglec15, Sil1, Sipa1, Sipa1l1, Sirt7, Six5, Skil, Skp2, Slc10a2, Slc12a5, Slc13a4, Slc14a1, Slc16a12, Slc16a6, Slc17a3, Rfc1, Slc1a4, Slc1a6, Slc22a5, Slc25a10, Slc25a11,
Slc25a19, Slc25a27, Slc25a28, Slc25a33, Slc25a39, Slc25a40, Slc25a43, Slc25a45, Slc26a11, Slc26a2, Slc29a1, Slc29a2, Slc2a12, Slc2a6, Slc31a1, Slc31a2, Slc35e3, Slc35f3, Slc38a3, Slc39a5, Slc39a8, Slc44a3, Slc4a3, Slc4a8, Slc5a10,
Slc5a9, Slc61a1, Slc6a13, Slc6a17, Slc6a4, Slc9a1, Slc9a8, Slc9d1, Slfn5, Slmap, Smagp, Smg5, Smpd4, Smtnl1, Smtnl2, Smyd5, Snai2, Snn, Snrnp27, Snrpb, Snx11, Snx16, Snx29, Snx31, Snx4,
Snx9, Socs1, Socs3, Sort1, Sox21, Sox30, Sp1, Sp7, Spag4, Spata2, Spata24, Spg21, Sphk1, Spns2, Sqstm1, Srd5a2, Srebf1, Srgap1, Sri, Srp14, Srp72, Srp9, Ssb, Ssbp3, Ssh2,
Ssna1, Ssr1, St13, St6gal1, Stag1, Stam2, Stard4, Stat6, Stau1, Stbd1, Steap1, Steap4, Stk24, Stk35, Stk38, Stoml2, Strada, Stx12, Stxbp1, Suclg2, Sumo3, Susd2, Susd3, Sv2a, Svil,
Syde2, Sypl2, Syt1, Syt12, Syt7, Syvn1, Taar5, Tacr2, Tada2a, Tada3, Taf1b, Taf6l, Tanc1, Tarbp2, Tas1r3, Tatdn2, Tbc1d30, Tbc1d8, Tbccd1, Tbcd, Tbcel, Tbl2, Tbrg4, Tbx21, Tbxas1,
Tcea3, Tcf3, Tcf7, Tcirg1, Tead3, Tecpr2, Tfb1m, Tfb2m, Tfg, Tfrc, Tgfb3, Tgfbr2, Tgm6, Thap7, Thbd, Themis, Ticam1, Timeless, Timp2, Tjp3, Tle2, Tlr5, Tm9sf3, Tmbim1, Tmc5,
Tmcc3, Tmed6, Tmed9, Tmem106a, Tmem114, Tmem123, Tmem129, Tmem150a, Tmem151b, Tmem183a, Tmem19, Tmem207, Tmem229b, Tmem25, Tmem39a, Tmem43, Tmem44, Tmem70, Tmem74, Tmem82, Tmprss12, Tmprss9, Tmt1b, Tmub2, Tnfaip2,
Tnfrsf13b, Tnfrsf1a, Tnfrsf8, Tnfsf14, Tnk1, Tnp2, Tob1, Top1mt, Tox2, Tpi1, Tprkb, Tram2, Trank1, Trap1, Trappc3, Trem2, Treml1, Trim14, Trim38, Trim56, Trim9, Trio, Trip11, Trip12, Trmt6,
Trnau1ap, Tsc22d1, Tspan10, Tspan12, Tspan9, Tspyl4, Ttc27, Ttc39c, Ttc9b, Ttll12, Ttll9, Tuba4a, Tuba8, Tubb2b, Tug1, Tulp1, Tut1, Tyw2, U2af2, Uap1l1, Ube2g1, Ube2g2, Ube2k, Ube2s, Ube2t,
Ube2w, Ubl4b, Ubr7, Ubtf, Ubxn6, Ugt1a9, Uhmk1, Uhrf2, Unc119, Ung, Upk3b, Usp16, Usp30, Usp37, Usp44, Usp49, Usp8, Utp6, Vac14, Vamp1, Vars2, Vasn, Vav2, Vcpip1, Vezt,
Vma12, Vmac, Vpreb3, Vps37b, Vps41, Vps8, Vsig8, Vti1b, Vwce, Wbp2nl, Wdfy1, Wdr27, Wdr33, Wdr37, Wdr41, Wdr77, Wdr91, Wfdc11, Wfdc5, Whrn, Wipi1, Wnk4, Wnt2b, Wnt6, Xbp1,
Xkr9, Xtbd1, Yap1, Yars2, Yif1a, Ypel1, Ypel2, Ypel5, Ywhag, Zbp1, Zbtb37, Zbtb4, Zbtb46, Zc3h10, Zc3h12c, Zc3h7a, Zcchc3, Zcchc8, Zdhhc14, Zdhhc3, Zdhhc8, Zfp41, Zfr2, Zfyve1, Zfyve27,
Zg16, Zic2, Zmym6, Znhit2, Zscan12, Zswim4

Set: RXRA 24833708 ChIP-Seq LIVER Mouse
Study: PMID:24833708
